# decreased glutamate decarboxylase activity

Organism: Mus musculus
Source: Mouse Genome Informatics, Mammalian Phenotype annotations of single-gene genotypes

reduction in the ability to catalyze the reaction: L-glutamate = 4-aminobutanoate + CO2

Genes whose perturbation gives this phenotype (1):
- Gad1 (glutamate decarboxylase 1): Gad1<tm1Oba>/Gad1<tm1Oba> PMID:9177246; Gad1<tm1Oba>/Gad1<+> PMID:9177246

Identifier: MP:0012595
Synonyms: decreased aspartic alpha-decarboxylase activity; decreased cysteic acid decarboxylase activity; decreased gamma-glutamate decarboxylase activity; decreased L-aspartate-alpha-decarboxylase activity; decreased L-glutamate 1-carboxy-lyase (4-aminobutanoate-forming) activity; decreased L-glutamate 1-carboxy-lyase activity
Parent terms: is a abnormal glutamate decarboxylase activity
